GO term: phosphatidylinositol-3,5-bisphosphate binding
Species: Rattus norvegicus
Database: Gene Ontology annotations
Description: Binding to phosphatidylinositol-3,5-bisphosphate, a derivative of phosphatidylinositol in which the inositol ring is phosphorylated at the 3' and 5' positions.
Identifier: GO:0080025
Synonyms: PtdIns(3,5)P2 binding
Parent terms: is a phosphatidylinositol phosphate binding; is a phosphatidylinositol bisphosphate binding
Aspect: molecular function
Evidence codes: IBA biological aspect of ancestor; IDA direct assay; IEA electronic annotation; ISO sequence orthology; ISS sequence or structural similarity

Genes annotated directly (12):
- Clvs1 (clavesin 1): enables, ISS; IEA; ISO
- Clvs2 (clavesin 2): enables, ISS; ISO
- Jph2 (junctophilin 2): enables, ISS; IEA; ISO
- Phlda3 (pleckstrin homology-like domain, family A, member 3): enables, ISS; ISO
- Plekha4 (pleckstrin homology domain containing A4): enables, IBA; IEA; ISO
- Plekha5 (pleckstrin homology domain containing A5): enables, IBA; IEA; ISO
- Snx3 (sorting nexin 3): enables, ISS; ISO
- Snx5 (sorting nexin 5): enables, IDA PMID:16487940
- Sting1 (stimulator of interferon response cGAMP interactor 1): enables, ISS; IEA; ISO
- Wdr45 (WD repeat domain 45): enables, IBA
- Wipi1 (WD repeat domain, phosphoinositide interacting 1): enables, IBA; IEA; ISO
- Wipi2 (WD repeat domain, phosphoinositide interacting 2): enables, ISS; IBA; IEA; ISO

Genes annotated directly: enables, ISO (11):
Acap2, Commd1, Hip1, Kif16b, Mapkap1, Pla2g4e, Rs1, Sestd1, Tpcn1, Washc2c, Wdr45b

Genes annotated directly: enables, IEA; ISO (8):
Atp13a2, Gbf1, Hip1r, Plek2, Rag2, Sh3pxd2b, Snx14, Tpcn2
